GO term: granulocyte migration
Species: Canis lupus familiaris
Database: Gene Ontology annotations
Description: The movement of a granulocyte within or between different tissues and organs of the body.
Identifier: GO:0097530
Parent terms: is a myeloid leukocyte migration
Child terms with annotated genes: granulocyte chemotaxis (45); eosinophil migration (19); neutrophil migration (32)
Aspect: biological process
Evidence codes: IEA electronic annotation

Genes annotated directly (1):
- JAM3 (junctional adhesion molecule 3): involved in, IEA

Further genes annotated to more specific terms (51):
CXCL10, PPBP, TREM1, ITGB2, CCL3, S100A9, CCL22, CCL16, SRP54, CCL8, FCER1G, WDR1, CKLF, CXCL13, ADGRE2, CCL26, A0A8I3MUT0, CCL5, CCL25, JAML, CX3CL1, CCL1, A0A8I3N5L4, SCG2, DAPK2,
SYK, CCL2, LOC480601, A0A8I3SA57, CXCL8, CCL4, GP2, CXADR, UMOD, LOC119881359, CXCR2, CCL28, GBF1, AGTR2, CCL7, ANXA1, CCL13, CCL24, CCL19, JAGN1, CCL21, PIKFYVE, PECAM1, AGTR1, LGALS3,
LOC106557449
